Organism: Danio rerio
Source: Alliance of Genome Resources disease annotations
Evidence codes: IEA electronic annotation

Associated genes (2):
- rab18a (RAB18A, member RAS oncogene family): implicated via orthology, IEA based on RAB18 (Hsa), Rab18 (Mmu)
- rab18b (RAB18B, member RAS oncogene family): implicated via orthology, IEA based on RAB18 (Hsa), Rab18 (Mmu)

Disease: Warburg micro syndrome 3
A Warburg micro syndrome that has material basis in autosomal recessive inheritance of homozygous or compound heterozygous mutation in the RAB18 gene on chromosome 10p12.
Identifier: DOID:0110718
Synonyms: MICRO SYNDROME 3; WARBM3
Parent terms: is a Warburg micro syndrome
